Organism: Homo sapiens
Source: Harmonizome dataset COMPARTMENTS Text-mining Protein Localization Evidence Scores
Set type: cellular component
Association: protein-cellular component associations from automated text-mining of biomedical literature
Measurement: association by text-mining

Genes (126):
CLIP1, DCTN1, CLASP2, CLASP1, PAFAH1B1, MTUS2, MAPRE1, FYCO1, CENPE, CKAP5, SLAIN2, APC, SLAIN1, MAPRE3, PDE4DIP, MAPRE2, KIF1B, KIF7, KIFAP3, DCTN2, PRKACG, CLUH, KIF2A, KIF1A, KIF11,
NAV1, KIF20B, FMN1, TUBA1A, BICD2, NAV3, KIF18A, PHLDB2, COA8, MAP4, SRCIN1, KIF4A, CDC42BPB, DNAH12, DNAH14, KLHL2, SPIRE2, DNAH5, AURKB, CSNK2A2, DYNC1H1, STIM1, KIF3A, FAT2, CENPH,
FIGN, GTSE1, DNAH9, CAMSAP3, CEP97, KIF3C, KIF2C, CENPQ, MACF1, KANK1, KIF22, TACC3, DDX53, NUMA1, EIF3K, IQGAP1, ITGB1BP1, PRKACA, KIF1C, MLPH, PRC1, MAPT, USP15, KIF13B, SGO2,
CNTROB, KRIT1, KIF3B, MYO5A, PLK1, RAB27A, MAP2, MCRS1, BCAS2, ERC1, AKAP9, DIAPH2, SPAG5, ANP32A, KIF5B, TUBA1C, SUFU, EML1, MAP1B, CDK5RAP2, FMN2, PARD6A, PRKCA, BLOC1S2, GAS2,
ZYX, RAC3, RAC1, SYTL4, NUF2, NMS, TPPP, BICD1, KTN1, CNTLN, NDEL1, AMPD2, SIAH1, TTL, BRWD1, ATXN1, PDZK1, BUB1B, MYO10, SCN4A, CDC42, RAPGEF3, IGF2R, KNL1, FUT3,
NDC80

Set: microtubule plus-end
The growing (plus) end of a microtubule. In vitro, microtubules polymerize more quickly at the plus end than at the minus end. In vivo, microtubule growth occurs only at the plus end, and the plus end switches between periods of growth and shortening, a behavior known as dynamic instability. (Gene Ontology, GO_0035371)
